# Encounter for long-term (current) use of antibiotics

Organism: Homo sapiens
Source: Enrichr library PheWeb 2019
Set type: genes mapped to variants associated with a trait
Resource: http://pheweb.sph.umich.edu/

Genes (20):
GJA1 AC093802.1 ART3 PTPN5 PABPC4L SDAD1 INTS6L COG6 CDH11 ST3GAL1 FHIT CAAP1 NFIA TSPAN7 RCHY1 ZNF407 SHROOM3 LRFN5 CHD8 COX10
